Organism: Homo sapiens
Source: ChEA3 tissue library, osteoblast
Content: genes co-expressed with the factor in samples of this tissue

Co-expressed genes (300):
HAPLN1, RP11-115L11.1, MFNG, RP11-463C14.1, LRP5, RTP3, TIPARP, P2RY6, RP1-90J20.10, RP11-344N17.11, RP11-781M16.1, RP11-815D16.1, TSPY12P, MTCO3P12, CADM1, RP1-53C18.3, SDR42E1P3, HMGB1P36, RP11-87N3.6, RP11-536C10.17, AKR1C4, TRGV5P, TAAR1, TRIM60P19, OR1R1,
LA16C-60G3.8, MARK2P9, RP4-717I23.2, RPL37P15, APOLD1, CASP3, MYH2, PDE9A, ANKRD60, RP4-595K12.2, RP11-227H15.7, RPS20P32, LRRC2, FLG, THAP12P8, ARHGEF16, CAVIN4, PALS1, RP11-400K9.2, NDST1, DLGAP1, FAM3C, IFNA4, RP1-142O9.2, RP11-762H8.2,
ATP8B1, KRTAP4-9, NBPF21P, TBC1D3C, RP11-77P16.1, SLC9A5, AC005077.14, GALNT5, GABRR3, RPL21P126, PRAMEF34P, CLIC4, AC008694.2, SLC7A5, TMEM138, CDK15, RPEL1, NCEH1, OR51B4, CD96, PLEKHG4, MAP3K7CL, GDF5-AS1, RP11-702F3.2, NCAM2,
OR5B1P, HTR1F, MCFD2, ADAMTS14, UPRT, EPGN, SLC25A20, CACNB4, FBXO9, NMT2, H3-5, RPS3AP41, DRC2, EXOG, RP11-100G15.10, AC091180.1, MBD3L2, RP11-686D22.7, ELAPOR2, NOMO1, CNGA3, RP11-48B14.1, RP1-179N16.3, LPCAT2, RP11-444J21.2,
TMT1B, MTCYBP4, ERLEC1, NDUFB4P11, ROR1, MEI4, IGLV5-52, ERCC6, RP11-489M13.1, STIM2, OAT, TBC1D19, PTX4, RP11-288G3.4, RPL21P132, RP11-334E6.2, CH17-258A22.4, TBC1D3G, PLK2, RP11-65B7.2, TDRD1, TLR1, RGS21, RP11-271K11.1, PIK3CB,
QPCT, CALU, MYOZ2, YTHDC2, RP11-810O3.2, DLD, MEF2A, ENTREP1, TAGAP, BST1, EOGT, CARD10, SACM1L, TMPRSS15, RP11-15G8.1, COPB2, RP11-521C10.1, PTPRO, ADAM9, RP11-475I24.7, AC008746.5, APMAP, AC021876.4, GLT8D1, KRTAP2-1,
CALM2, MAPRE3, DIPK1A, EVI5, BAMBI, CTC-436P18.5, RP11-30H9.1, PTGFRN, NOMO2, ADAM10, GALNT10, FHAD1, VPS45, ENTPD4, SPCS3, LRRC18, TBC1D3P5, MRPL40P1, RP11-161N3.3, SLC25A6P4, LYARP1, KRTAP2-3, KRTAP4-8, DEFB109D, RPL23AP55,
CCDC87, RP3-341D10.1, TOR1B, ITFG1, RP1-272E8.1, CCN1, TMEM178B, EDEM3, ZDHHC17, GTF2IP23, ACP2, P2RY8, GLIPR1, PDIA5, RP3-418A9.3, PIGZ, NOMO3, ITGB1, RP11-536L3.4, MTCO1P46, DLEC1P1, RP1-300I2.2, RNF121, ANKRD13C, RPL23AP80,
DOCK5, RP11-804F13.2, ZNF287, CPA5, RP11-6J24.3, DAGLB, MLC1, RP5-1042K10.12, AGR3, CNGB3, DPYSL3, SLC7A6, VSTM2L, CBX3P9, HEG1, RP11-108K14.8, YAP1P2, TMEM87B, C11orf24, CALD1, CACNA2D1, LRRC73, GMCL1, AHRR, GBA3,
MPZL2, AC005740.3, MOB1B, SSR1, ARMCX4, RPN2, MICAL2, CD101, XPNPEP1, NPR1, MINDY3, MISP, CYP3A4, SMURF2, MTM1, RP4-673D20.6, RP11-367H5.8, AOC1, KCNK2, LYSMD4, KRTAP4-11, GTF2IP5, CTD-2587H24.1, GDF5, GSTA1,
RP11-330M2.3, ENPP7P3, XX-CR54.1, LMO7DN, ADAMTSL1, HS2ST1, RP3-468K18.6, CFAP206, ANXA10, FHOD1, MICAL3, HNRNPH2, TSLIG3A, TRAFD1, ZNF700, CTD-2583A14.1, AC105399.2, SNRPGP12, GPC4, AC016831.3, PGAM4P1, BNIP3P24, PLCB4, KRT19, ELOCP19,
CTD-2089O24.2, RIMS1, SPINT2, FZD6, CTA-276O3.4, NCDN, RP11-172F4.2, HSPD1P9, RNF6, RP11-24H1.1, RP11-146F11.3, POU3F3, RCN2, ATP10D, RP1-134O19.3, SLC35B3, MRPL57P3, EIF4EBP2P2, HNRNPA1P33, UNC13A, GLUD1P3, VN1R93P, ATP2C1, CTD-2033A16.2, JKAMP

Transcription factor: LTF (lactotransferrin)
